Organism: Mus musculus
Source: Mouse Genome Informatics, Mammalian Phenotype annotations of single-gene genotypes
Further genes annotated only to more specific terms: 327

Genes whose perturbation gives this phenotype (58):
- Srrm4 (serine/arginine repetitive matrix 4): Srrm4<tm1b(EUCOMM)Wtsi>/Srrm4<tm1b(EUCOMM)Wtsi> PMID:25838543
- Wls (wntless WNT ligand secretion mediator): Wls<em1Jgg>/Wls<em1Jgg> PMID:34587386; Wls<em2Jgg>/Wls<em2Jgg> PMID:34587386
- Kif1b (kinesin family member 1B): Kif1b<tm1Noh>/Kif1b<tm1Noh> PMID:11389829
- Cacna2d2 (calcium channel, voltage-dependent, alpha 2/delta subunit 2): Cacna2d2<du>/Cacna2d2<du> PMID:4177347
- Mecp2 (methyl CpG binding protein 2): Mecp2<tm1.1Bird>/Mecp2<+> PMID:16549272
- Glra1 (glycine receptor, alpha 1 subunit): Glra1<spd-ot>/Glra1<spd-ot> PMID:11742725
- Esr2 (estrogen receptor 2 (beta)): Esr2<tm1Unc>/Esr2<tm1Unc> PMID:11226319
- Phf21b (PHD finger protein 21B): Phf21b<em1Mlwg>/Phf21b<em1Mlwg> PMID:35866480
- p23-ST1: p23-ST1/p23-ST1 PMID:19924295
- Zdhhc17 (zinc finger, DHHC domain containing 17): Zdhhc17<Gt(RRJ233)Byg>/Zdhhc17<Gt(RRJ233)Byg> PMID:21775500
- Islr2 (immunoglobulin superfamily containing leucine-rich repeat 2): Islr2<tm1.1Ddg>/Islr2<tm1.1Ddg> PMID:19755105
- Ncald (neurocalcin delta): Ncald<tm1.1(KOMP)Vlcg>/Ncald<tm1.1(KOMP)Vlcg> PMID:30853885
- Mir592 (microRNA 592): Mir592<em1Jzhan>/Mir592<em1Jzhan> PMID:35365601
- Marveld1 (MARVEL (membrane-associating) domain containing 1): Marveld1<tm1.2Liy>/Marveld1<tm1.2Liy> PMID:30250269
- Magoh (mago homolog, exon junction complex core component): Magoh<Mos2>/Magoh<+> PMID:20364144
- Prkab1 (protein kinase, AMP-activated, beta 1 non-catalytic subunit): Prkab1<Gt(RRR454)Byg>/Prkab1<Gt(RRR454)Byg> PMID:19217427
- Slc19a3 (solute carrier family 19, member 3): Slc19a3<tm1.1Nwak>/Slc19a3<tm1.1Nwak> PMID:28665968; Slc19a3<tm1Said>/Slc19a3<tm1Said> PMID:28665968
- Zdhhc13 (zinc finger, DHHC domain containing 13): Zdhhc13<Gt(AC0492)Wtsi>/Zdhhc13<Gt(AC0492)Wtsi> PMID:23077216
- Ranbp1 (RAN binding protein 1): Ranbp1<Gt(S17-6E1)1.1Sor>/Ranbp1<Gt(S17-6E1)1.1Sor> PMID:25452572
- Arx (aristaless related homeobox): Arx<tm1.1Ics>/Y PMID:29659809
- Insm1 (insulinoma-associated 1): Insm1<tm1.1Jga>/Insm1<tm1.1Jga> PMID:21284846
- Git1 (GIT ArfGAP 1): Git1<Gt(FHCRC-GT-S10-12C1)Sor>/Git1<Gt(FHCRC-GT-S10-12C1)Sor> PMID:21499268
- Arid1b (AT-rich interaction domain 1B): Arid1b<em1Hzhu>/Arid1b<+> PMID:28695822
- Supt16 (SPT16, facilitates chromatin remodeling subunit): Supt16<em1Hguo>/Supt16<+> PMID:36226587
- Trp73 (transformation related protein 73): Trp73<tm2Mak>/Trp73<tm2Mak> PMID:20194434
- Pcdh9 (protocadherin 9): Pcdh9<tm1Mjhk>/Pcdh9<tm1Mjhk> PMID:25802080; Pcdh9<tm1Mjhk>/Pcdh9<+> PMID:25802080
- Klk6 (kallikrein related-peptidase 6): Klk6<tm1Arte>/Klk6<tm1Arte> PMID:23376368
- Lncpnky (lncRNA Pou3f2 adjacent neural key regulator): Gm30731<tm1.2Dalm>/Gm30731<tm1.2Dalm> PMID:31112699
- Lhx6 (LIM homeobox protein 6): Lhx6<tm1Vpa>/Lhx6<tm2Vpa> PMID:22710612; Lhx6<tm2Vpa>/Lhx6<tm2Vpa> PMID:22710612
- Efhd1 (EF hand domain containing 1): Efhd1<em1Wei>/Efhd1<em1Wei> PMID:32414840
- Zbtb18 (zinc finger and BTB domain containing 18): Zbtb18<tm1Haok>/Zbtb18<tm1Haok> PMID:19409883
- Trim71 (tripartite motif-containing 71): Trim71<em1Ktka>/Trim71<+> PMID:35379995
- Sox10 (SRY (sex determining region Y)-box 10): Sox10<tm6(Sox100B)Weg>/Sox10<tm6(Sox100B)Weg> PMID:20144603
- Ptpn6 (protein tyrosine phosphatase, non-receptor type 6): Ptpn6<me>/Ptpn6<me> PMID:14987753
- Zic2 (zinc finger protein of the cerebellum 2): Zic2<tm1Jaru>/Zic2<+> PMID:22355535
- Pura (purine rich element binding protein A): Pura<tm1Kkh>/Pura<tm1Kkh> PMID:12972605
- Fev (FEV transcription factor, ETS family member): Fev<tm1Esd>/Fev<tm2.1Esd> PMID:20818386; Fev<tm1Esd>/Fev<tm1Esd> PMID:20818386
- Xpo4 (exportin 4): Xpo4<em1Gshan>/Xpo4<+> PMID:36182935
- Prnp (prion protein): Prnp<tm2Lnq>/Prnp<tm2Lnq> PMID:19709627
- Eif4h (eukaryotic translation initiation factor 4H): Eif4h<Gt(Ex279)Byg>/Eif4h<Gt(Ex279)Byg> PMID:22234171
- Ebf2 (early B cell factor 2): Ebf2<tm1Ddr>/Ebf2<tm1Ddr> PMID:21435382
- Ncoa6 (nuclear receptor coactivator 6): Ncoa6<tm1Pera>/Ncoa6<tm1Pera> PMID:12556486
- Gdf15 (growth differentiation factor 15): Gdf15<tm1Kuns>/Gdf15<tm1Kuns> PMID:19864576
- Kmt2d (lysine (K)-specific methyltransferase 2D): Kmt2d<Gt(RRT024)Byg>/Kmt2d<+> PMID:33431871
- Llgl1 (LLGL1 scribble cell polarity complex component): Llgl1<tm1.1Vv>/Llgl1<tm1.1Vv> PMID:15037549
- Six6 (sine oculis-related homeobox 6): Six6<tm1Rsd>/Six6<tm1Rsd> PMID:21228153
- Clp1 (CLP1, cleavage and polyadenylation factor I subunit): Clp1<tm1.1Pngr>/Clp1<tm1.1Pngr> PMID:24766809
- Dmrta2 (doublesex and mab-3 related transcription factor like family A2): Dmrta2<tm1.2Fuma>/Dmrta2<tm1.2Fuma> PMID:23056351
- Lbx1 (ladybird homeobox 1): Lbx1<em1Mwil>/Lbx1<em1Mwil> PMID:34906895
- Pantr2 (POU domain, class 3, transcription factor 3 adjacent noncoding transcript 2): Pantr2<tm1Vlcg>/Pantr2<tm1Vlcg> PMID:24381249
- Ccdc88a (coiled coil domain containing 88A): Ccdc88a<tm1Mat>/Ccdc88a<tm1Mat> PMID:21632933
- Hivep2 (human immunodeficiency virus type I enhancer binding protein 2): Hivep2<tm1Sis>/Hivep2<tm1Sis> PMID:23389689
- Ntf3 (neurotrophin 3): Ntf3<tm1(Bdnf)Tes>/Ntf3<tm1(Bdnf)Tes> PMID:11684666
- Hgs (HGF-regulated tyrosine kinase substrate): Hgs<tn>/Hgs<tn> PMID:6024256
- Cpap (centrosome assembly and centriole elongation protein): Cpap<tm1a(EUCOMM)Wtsi>/Cpap<tm1a(EUCOMM)Wtsi> PMID:23166506
- Prdm12 (PR domain containing 12): Prdm12<tm1Ejbd>/Prdm12<tm1Ejbd> PMID:30917309
- Cttnbp2 (cortactin binding protein 2): Cttnbp2<em1Yph>/Cttnbp2<em1Yph> PMID:32492416
- Dnmt1 (DNA methyltransferase 1): Dnmt1<em2Jiemw>/Dnmt1<+> PMID:34516921

Phenotype: decreased neuron number
fewer than normal numbers of the cells of the nervous system that receive, conduct, and transmit impulses
Identifier: MP:0008948
Synonyms: reduced neuron number
Parent terms: is a abnormal neuron number
Child terms with annotated genes: decreased Purkinje cell number (60); decreased motor neuron number (57); decreased sensory neuron number (186); decreased Cajal-Retzius cell number (6); decreased somatotroph cell number (18); decreased cerebellar granule cell number (12); decreased hippocampus pyramidal cell number (10); decreased cerebral cortex pyramidal cell number (6); decreased dopaminergic neuron number (23)
